# AMP kinase activity

Organism: Candida tropicalis MYA-3404
Source: Gene Ontology annotations
Aspect: molecular function
Evidence codes: IEA electronic annotation

Catalysis of the reaction: ATP + AMP = 2 ADP.

Genes annotated directly (2):
- CTRG_04957 (adenylate kinase): enables, IEA
- ADK1 (adenylate kinase): enables, IEA

Identifier: GO:0004017
Synonyms: adenylate kinase activity
Parent terms: is a nucleoside monophosphate kinase activity
